Organism: Danio rerio
Source: Alliance of Genome Resources disease annotations
Evidence codes: IEA electronic annotation

Associated genes (1):
- hdac3 (histone deacetylase 3): marker via orthology, IEA based on HDAC3 (Hsa)

Further genes annotated to more specific terms (2):
- abcb4 (ATP binding cassette subfamily B member 4)
- atp8b1 (ATPase phospholipid transporting 8B1)

Disease: intrahepatic cholestasis of pregnancy
An intrahepatic cholestasis characterized by reversible cholestasis typically occurring in the second or third trimester of pregnancy, elevated serum aminotransferases and bile acid level and resolution of symptoms by 2 to 3 weeks after delivery.
Identifier: DOID:0070227
Synonyms: cholestasis of pregnancy; familial intrahepatic cholestasis of pregnancy; familial recurrent intrahepatic cholestasis of pregnancy; gravidic intrahepatic cholestasis; ICP; obstetric cholestasis
Parent terms: is a intrahepatic cholestasis; is a Pregnancy Complications
Child terms with annotated genes: intrahepatic cholestasis of pregnancy 1 (1); intrahepatic cholestasis of pregnancy 3 (1)
